Organism: Homo sapiens
Source: Enrichr library Orphanet Augmented 2021
Set type: genes associated with a disease
Resource: http://www.orphadata.org/

Genes (101):
- MYO15B (myosin XVB)
- TUBGCP6 (tubulin gamma complex component 6)
- MAN2A2 (mannosidase alpha class 2A member 2)
- NAIP (NLR family apoptosis inhibitory protein)
- MTMR3 (myotubularin related protein 3)
- PLEKHM1P1 (pleckstrin homology and RUN domain containing M1 pseudogene 1)
- AGO4 (argonaute RISC component 4)
- CALCOCO1 (calcium binding and coiled-coil domain 1)
- WDFY4 (WDFY family member 4)
- RENBP (renin binding protein)
- P2RX1 (purinergic receptor P2X 1)
- RASA4 (RAS p21 protein activator 4)
- FAM78A (family with sequence similarity 78 member A)
- SPI1 (Spi-1 proto-oncogene)
- TTLL3 (tubulin tyrosine ligase like 3)
- PGPEP1 (pyroglutamyl-peptidase I)
- SZT2 (SZT2 subunit of KICSTOR complex)
- KIAA0513 (KIAA0513)
- FGD2 (FYVE, RhoGEF and PH domain containing 2)
- C2CD2L (C2CD2 like)
- ZSWIM8 (zinc finger SWIM-type containing 8)
- SH3BP2 (SH3 domain binding protein 2)
- FLCN (folliculin)
- IQCN (IQ motif containing N)
- CCDC88B (coiled-coil and HOOK domain protein 88B)
- C11orf21 (chromosome 11 open reading frame 21)
- STAB1 (stabilin 1)
- PRAM1 (PML-RARA regulated adaptor molecule 1)
- LMBR1L (limb development membrane protein 1 like)
- MAN2C1 (mannosidase alpha class 2C member 1)
- RASA4CP (RAS p21 protein activator 4C, pseudogene)
- CYTH1 (cytohesin 1)
- SLC25A45 (solute carrier family 25 member 45)
- ADA2 (adenosine deaminase 2)
- RCSD1 (RCSD domain containing 1)
- TRAPPC12 (trafficking protein particle complex subunit 12)
- MYO18A (myosin XVIIIA)
- GAK (cyclin G associated kinase)
- NCKAP1L (NCK associated protein 1 like)
- GGA1 (golgi associated, gamma adaptin ear containing, ARF binding protein 1)
- APOBR (apolipoprotein B receptor)
- LRRC25 (leucine rich repeat containing 25)
- ABCA7 (ATP binding cassette subfamily A member 7)
- LRCH4 (leucine rich repeats and calponin homology domain containing 4)
- SCARF1 (scavenger receptor class F member 1)
- CD84 (CD84 molecule)
- TANGO2 (transport and golgi organization 2 homolog)
- IL16 (interleukin 16)
- SIGLEC10 (sialic acid binding Ig like lectin 10)
- DGLUCY (D-glutamate cyclase)
- SUSD6 (sushi domain containing 6)
- TSPOAP1 (TSPO associated protein 1)
- KLHL6 (kelch like family member 6)
- CORO7 (coronin 7)
- TSPAN32 (tetraspanin 32)
- USP20 (ubiquitin specific peptidase 20)
- MYO1F (myosin IF)
- SLC35E2B (solute carrier family 35 member E2B)
- AP000347
- FAM53B (family with sequence similarity 53 member B)
- SPN (sialophorin)
- ATG16L2 (autophagy related 16 like 2)
- PLEKHM1 (pleckstrin homology and RUN domain containing M1)
- WDTC1 (WD and tetratricopeptide repeats 1)
- IKZF1 (IKAROS family zinc finger 1)
- MPEG1 (macrophage expressed 1)
- NFAM1 (NFAT activating protein with ITAM motif 1)
- IL10RA (interleukin 10 receptor subunit alpha)
- RASGRP4 (RAS guanyl releasing protein 4)
- PCSK7 (proprotein convertase subtilisin/kexin type 7)
- VPS39 (VPS39 subunit of HOPS complex)
- MAU2 (MAU2 sister chromatid cohesion factor)
- ACAP1 (ArfGAP with coiled-coil, ankyrin repeat and PH domains 1)
- PIK3IP1 (phosphoinositide-3-kinase interacting protein 1)
- CIITA (class II major histocompatibility complex transactivator)
- FCGR2C (Fc gamma receptor IIc (gene/pseudogene))
- HEMK1 (HemK methyltransferase 1, mitochondrial release factors N(5)-glutamine)
- SIDT2 (SID1 transmembrane family member 2)
- SLC12A6 (solute carrier family 12 member 6)
- AKNA (AT-hook transcription factor)
- MLLT6 (MLLT6, PHD finger containing)
- MAST3 (microtubule associated serine/threonine kinase 3)
- PTK2B (protein tyrosine kinase 2 beta)
- PHYKPL (5-phosphohydroxy-L-lysine phospho-lyase)
- ARAP1 (ArfGAP with RhoGAP domain, ankyrin repeat and PH domain 1)
- ZZEF1 (zinc finger ZZ-type and EF-hand domain containing 1)
- WAS (WASP actin nucleation promoting factor)
- SH2D3C (SH2 domain containing 3C)
- CSF2RB (colony stimulating factor 2 receptor subunit beta)
- MTHFR (methylenetetrahydrofolate reductase)
- TBC1D10C (TBC1 domain family member 10C)
- EZH1 (enhancer of zeste 1 polycomb repressive complex 2 subunit)
- TECPR1 (tectonin beta-propeller repeat containing 1)
- ITGAX (integrin subunit alpha X)
- LYL1 (LYL1 basic helix-loop-helix family member)
- SLC43A2 (solute carrier family 43 member 2)
- CR1 (complement C3b/C4b receptor 1 (Knops blood group))
- DNAH1 (dynein axonemal heavy chain 1)
- SNX29 (sorting nexin 29)
- UVSSA (UV stimulated scaffold protein A)
- CLK3 (CDC like kinase 3)

Gene set: Homocystinuria due to methylene tetrahydrofolate reductase deficiency ORPHA:395
